# PMC9301135-DataSheet1.xlsx-up Genes After TF pertrubation-Unnamed 11

Organism: Homo sapiens
Source: Enrichr library Rummagene signatures
Set type: gene sets mined from supplementary tables of open-access papers
Resource: https://rummagene.com/

Labelled up (262):
ABAT, ABO, AFAP1L2, AGBL5, AMIGO2, ANKRD13D, ANKRD2, ARFGAP3, ARHGEF7, ATG16L2, ATL1, ATP2B4, ATP6V0A1, B4GALT1, BNIP3L, BOLA1, CAMK2G, CAVIN3, CCDC80, CCL2, CCL5, CCN2, CCT6B, CD2BP2, CD6,
CD82, CDIP1, CH25H, CILK1, CLIP2, CMPK2, CNIH3, COL15A1, COL1A1, COL4A1, COL5A1, COL5A3, COL6A2, COPZ1, CPA4, CPQ, CSPG4, CSRP1, CTHRC1, CTSB, CTXND1, CXCL1, CXCL10, CXCL11, CXCL2,
CXCL3, CXXC4, CYP1A1, CYS1, DDAH2, DDI1, DNAH1, DNAH9, DOK5, DPEP1, DUSP10, DUSP6, ECM1, EDNRA, EFEMP2, EGR4, ELAVL2, EPB42, EVI2A, FAM114A1, FBLIM1, FBN1, FBXL13, FILIP1L, FN1,
FOXD1, FREM2, GAPDH, GASK1B, GBP1, GBP2, GBP3, GJB2, GLIPR1, GNAQ, GPR137C, GPR150, H2AC4, H2AC8, H2AZ2, HAS2, HCRTR1, HINT3, HLA-DRB1, HLA-DRB3, HLA-DRB4, HLA-DRB5, HMCN1, HSD17B7, HSP90AA1,
HSP90AA4P, HYAL4, IFT46, IGDCC4, IGFBP3, IGFBP7, IGLON5, IL4I1, IL6, INHBA, ITIH5, ITPRID1, JAG1, JUP, KCNJ15, KIF21B, KIR2DL1, KIR2DL2, KIR2DL3, KIR2DL4, KIR2DL5A, KIR2DL5B, KIR2DP1, KIR2DS1, KIR2DS2,
KIR2DS3, KIR2DS4, KIR2DS5, KIR3DL1, KIR3DL2, KIR3DL3, KIR3DP1, KIR3DS1, KLHL15, KRT14, KRT75, KRTAP5-10, KRTAP5-2, KRTAP5-7, LAMB3, LAMC1, LBH, LIF, LILRA5, LIPG, LOX, LRRC17, LRRN3, LTBP2, LY96,
LYZ, MAGED2, MAMDC2, MAOB, MAP3K7CL, MAPK8IP2, MATN2, MEOX1, MICAL1, MIXL1, MMP10, MMP7, MMP9, MN1, MTAP, MTOR, MUC15, MVP, MYH1, NCKAP5, NEUROD1, NFKBIZ, NHLH1, NHSL2, NNMT,
NTN4, NUCB2, OLFML3, OPTN, P2RX1, PAK5, PCDHB10, PCDHB14, PCDHB15, PCDHB9, PGAM1, PGAM4, PHLDA1, PLAU, PLK2, PLSCR4, PLXNC1, PPP1R18, PRICKLE2, PRSS23, PTGS2, RCAN2, RFX4, RHOJ, RLN3,
RNASE4, RNF31, RRAS, RSAD2, RSPH4A, S100A3, SAMD9L, SAT1, SCG2, SELENOM, SERPINE1, SGO1, SHC4, SHD, SIGLEC15, SIRPD, SLC16A11, SLC17A1, SLC22A13, SLC2A10, SLC46A3, SLFN5, SNAI2, SPINT1, SPOCD1,
SQOR, SRCIN1, SSH2, SYNC, TAS2R38, TENM2, TGFB1I1, TMEM255A, TMEM87B, TNFAIP3, TNFSF10, TNFSF4, TNKS, TP53INP2, TRPC5, TSPAN17, TSPAN18, TXNDC2, USP49, USP51, VCAM1, VSIG1, WIPI1, WNT5A, YPEL5,
ZCCHC24, ZNF107, ZNF121, ZNF208, ZNF268, ZNF329, ZNF484, ZNF644, ZNF729, ZNF880, ZNF91, ZNF99

Study: PMC9301135
